GO term: regulation of glycogen metabolic process
Species: Danio rerio
Database: Gene Ontology annotations
Description: Any process that modulates the frequency, rate or extent of the chemical reactions and pathways involving glycogen.
Identifier: GO:0070873
Synonyms: regulation of glycogen metabolism
Parent terms: is a regulation of polysaccharide metabolic process; is a regulation of generation of precursor metabolites and energy
Regulates: regulates glycogen metabolic process
Child terms with annotated genes: regulation of glycogen biosynthetic process (9); regulation of glycogen catabolic process (1); negative regulation of glycogen metabolic process (2)
Aspect: biological process
Evidence codes: IMP mutant phenotype

Genes annotated directly (1):
- epm2a (EPM2A glucan phosphatase, laforin): acts upstream of or within, IMP PMID:35743315

Further genes annotated to more specific terms (9):
- ppp1r3db (protein phosphatase 1, regulatory subunit 3Db)
- ppp1r3g (protein phosphatase 1 regulatory subunit 3G)
- inpp5ka (inositol polyphosphate-5-phosphatase Ka)
- ppp1r3b (protein phosphatase 1, regulatory subunit 3B)
- ppp1r3c2a (protein phosphatase 1 regulatory subunit 3C2, duplicate a)
- ppp1r3cb (protein phosphatase 1, regulatory subunit 3Cb)
- ppp1r3ca (protein phosphatase 1, regulatory subunit 3Ca)
- inpp5kb (inositol polyphosphate-5-phosphatase Kb)
- ppp1r3da (protein phosphatase 1, regulatory subunit 3Da)
